GO term: Glc3Man9GlcNAc2 oligosaccharide glucosidase activity
Species: Candida albicans SC5314
Database: Gene Ontology annotations
Description: Catalysis of the exohydrolysis of the non-reducing terminal glucose residue in the mannosyl-oligosaccharide Glc(3)Man(9)GlcNAc(2).
Identifier: GO:0004573
Synonyms: mannosyl-oligosaccharide glucosidase (processing A-glucosidase I) activity; trimming glucosidase I
Parent terms: is a alpha-glucosidase activity
Aspect: molecular function
Evidence codes: IBA biological aspect of ancestor; IDA direct assay; IEA electronic annotation; ISA sequence alignment

Genes annotated directly (2):
- CAALFM_C303410CA (uncharacterized protein): enables, IEA
- CWH41 (Cwh41p): enables, IDA PMID:20358285; ISA PMID:17933909; IBA
